Gene list: Aortic root size
Species: Homo sapiens
Database: Harmonizome dataset GWAS Catalog SNP-Phenotype Associations
Description: The aortic root size is the size of the part of the ascending aorta beginning at the aortic annulus and extending to the sinotubular junction (Experimental Factor Ontology, EFO_0005037)
Link: https://www.ebi.ac.uk/gwas/search?query=Aortic root size
Set type: phenotype
Association: gene-phenotype associations by manual GWAS curation
Measurement: genetic association by data aggregation from genome-wide association and other genetic association studies

Genes (8):
- SMG6 (SMG6 nonsense mediated mRNA decay factor)
- LOC100506393
- LOC727993
- KCTD7 (potassium channel tetramerization domain containing 7)
- LOXL1 (lysyl oxidase like 1)
- GOT2 (glutamic-oxaloacetic transaminase 2)
- CRCP (CGRP receptor component)
- FHIT (fragile histidine triad diadenosine triphosphatase)
